# JcPL part of the periaqueductal gray

Organism: Mus musculus
Source: Enrichr library Allen Brain Atlas
Set type: genes expressed above or below the brain average in a brain structure
Resource: http://www.brain-map.org/

Up-regulated or higher (301):
1700024G13Rik, Abcg2, Agbl5, Agtrap, Agxt2, Ak7, Akap14, Aldh4a1, Aldoc, Amn1, Ankrd23, Ankrd44, Anxa2, Apobec2, Arl4a, Armc3, As3mt, Asl, Ate1, Axin2, Bdh2, Bmpr1b, C11ORF65, C11ORF88, C12ORF65,
C15ORF26, C17ORF98, C1ORF189, C20ORF96, C21ORF62, C22ORF23, C2ORF50, C2ORF61, C2ORF81, C8ORF59, C9ORF116, C9ORF117, C9ORF9, Ca9, Cacfd1, Ca3, Ccdc180, Ccdc60, Ccdc78, Ccr8, Cd109, Cd63, Cd69, Cd83, Cdhr4,
Cfap100, Cfap52, Chek2, Chrna3, Ckap2, Cnmd, Col15a1, Colec10, Cr1l, Crb2, Crebzf, Creld2, Crybg3, Csnk1g3, Cst11, Ctnna3, Ctrl, Cyth2, Dalrd3, Dbi, Ddo, Ddx3x, Dgkq, Dlec1, Dnai3,
Dnai7, Dnajc3, Drc2, Drc3, Dydc2, Dynlrb2, Dynlt4, Eaf2, Eef2kmt, Eme1, Emp1, Enkur, Enpp1, Etv4, Fads1, Fads2, Fam8a1, Fbxo10, Fcna, Fgf16, Fhad1, Foxj1, Frem2, Frmpd2, Fsip1,
Ftmt, Fxyd3, Fxyd6, Gabbr1, Galnt7, Gbp7, Gdf6, Gja1, Gk5, Gkn1, Gnai2, Gnpda2, Got1l1, Gpc5, Gpr151, Gpr179, Gpr35, Gpr37l1, Gprc5c, Grin2d, H2ac15, Harbi1, Haus1, Hif3a, Hipk1,
Hmcn1, Cpd, Hsd17b6, Id1, Ifitm3, Ift122, Ift46, Ift81, Ikzf4, Insl6, Iqcg, Iqub, Itga2b, Jpt2, Kcnk15, Kctd8, Kdm4d, KIAA1024L, Kif27, Kiss1, Krt75, Lamp2, Lca5, Lctl, Lefty2,
Lgals3bp, LOC100130301, LOC730159, Lpar5, Lratd2, Lrrc18, Lrrc3b, Lypd4, Mdh1b, Meig1, Mesp1, Mgat4c, Mki67, Morn3, Morn5, Mro, Mrrf, Ms4a13, Msx1, Musk, Mycbp, Mynn, Nadk, Necab3, Nexn,
Nfkb2, Nhlrc3, Nipal4, Nkain3, Nlrc5, Nlrp9b, Nmral1, Nova1, Npr1, Npr2, Nr0b1, Nup133, Odad1, Odad2, Odad3, Or2ag1, Or2b11, Or52d1, Or5ar1, Or6n1, Or9a2, Osbpl1a, Otx2, Pax3, Pax6,
Pcdhgb6, Pcdhgb7, Pcnx3, Pde6c, Pdia2, Pdia4, Pdlim4, Pigb, Pkd2l2, Ppil6, Prdx6, Psmg3, Ptpdc1, Rab34, Rassf1, Rbpms, Rbpms2, Rcn1, Rfx6, Rfx7, Riiad1, Rpgr, Rpl26, Rpl27, Rsph4a,
Rwdd3, Samd11, Saxo2, Scgn, Sebox, Sec24d, Sh2d7, Slc15a3, Slc25a18, Slc67a1, Slc7a11, Slitrk6, Sntb1, Spag6, Spag8, Spata18, Spdef, Spef1, Spef2, Spp2, Sspo, Stk3, Stk36, Stoml3, Suclg2,
Susd2, Syk, Syt4, Tacr1, Taf4b, Tbc1d16, Tcf7l2, Tdrd1, Tekt1, Tekt4, Tex9, Tm4sf1, Tm4sf20, Tmem107, Tmem190, Tmem39b, Tmem47, Tmem8b, Tnfsf8, Tom1l1, Tppp3, Trim8, Tshz2, Tspan6, Ttc29,
Ttll6, Tuba1a, Tulp3, Txnip, Tymp, Ubap2, Ugt2a2, Ush2a, Usp53, Vps18, Vwa3a, Vwa5b1, Wdr83, Wfdc1, Wwp2, Xkr8, Ywhag, Ywhaq, Zbbx, Zbtb7b, Zfp467, Zfp521, Zfp879, ZNF23, ZNF384,
Znrf4

Down-regulated or lower (300):
Abca8b, Abcc8, Adora2b, Adrb2, Afm, Akap3, Alpl, Ambra1, Angptl2, Ankrd16, Ankrd22, Aplf, Apobec4, Arhgef9, Atg9a, Bax, Bicdl1, Borcs8, Brd2, Brms1, Btg3, Bud23, C10ORF10, C14ORF159, C1ORF123,
C1ORF68, C1qtnf12, C21ORF59, C2ORF47, C2ORF73, C3ORF38, C5ORF47, C7ORF34, C8ORF33, Cant1, Casp3, Cbx1, Ccl20, CCL21, Ccs, Cd177, Cd302, Cd3e, Cip2a, Clec4n, Clip1, Cndp2, Col14a1, Coq10b, Cpap,
Cpxm2, Crabp2, Crh, Crispld2, Csnk1g2, Csrnp1, Cxcl16, Cyp2u1, Dcun1d3, Dffa, Dmrt2, Dnmbp, Gpt, Dpp7, Dse, Dus1l, Dvl2, Ecm1, Egln2, Eif2ak1, Elovl3, Endou, Engase, Esrp1, Exosc6,
Fam78a, Fbln5, Fbxo2, Fer1l5, Fpr2, Ftsj1, G0s2, Gadl1, Ganc, Gba2, Gcm1, Gdf2, Gdi2, Ggt6, Glis1, Gpr21, Gsdma, Gstm5, Gsto1, Gtf2f2, Gtf2h1, Gypc, Hcfc1r1, Hddc2, Hmg20b,
Hnrnpu, Hpse, Hspa14, Htr3b, Hycc2, Igf2bp3, Il17rd, Il7, Itih4, Kcnq4, Kcnv1, Khdrbs1, Kin, Krt23, Larp4b, Leo1, Lipc, LOC100505478, Lpin3, Lrfn4, Lrrc26, Lsm4, Luc7l, Lysmd1, Lyzl6,
Mapkap1, Mark2, Mars1, Mat1a, Mecom, Megf10, Mei1, Mfap4, Mgat4b, Mrps18b, Mtf1, Mtmr2, Mutyh, Myo1f, Myo5b, Nanos2, Nasp, Nbeal2, Ncstn, Ndufa2, Ndufv3, Niban1, Nipsnap3a, Nmrk1, Nol8,
Nqo2, Nr1h3, Nsun5, Nuak1, Nudt9, Nxnl2, Oaz2, Odf4, Olfml2b, Or13g1, P2rx3, P2ry2, P4ha2, Pak6, Parp14, Pcdhac1, Pcdhb12, Pcdhb15, Pctp, Pdcd11, Pde10a, Pdilt, Pdss2, Pfkfb4, Phlda2,
Phtf1, Pkp2, Poc1a, Pof1b, Pold4, Polr3c, Polr3gl, Ppl, Prelid3a, Prkci, Prkcsh, Proz, Prpf4b, Prrg4, Psca, Rab7b, Rapgef3, Rarres1, Rassf7, Rbak, Rbpjl, Rc3h1, Rcor1, Recql, Rmnd5b,
Rnf139, Rnf213, Ror2, Rorc, Rps6kl1, Rraga, Rrp36, Rtl3, Rufy4, Rundc1, Saa1, Scmh1, Sdf2l1, Senp1, Setd7, Sf3b5, Sh3bgrl, Shb, Shmt2, Six1, Slc12a8, Slc25a30, Slc28a2, Slc35b4, Slc7a2,
Smcr8, Smyd1, Snrpb2, Snx7, Xdh, Sost, Spata19, St6galnac6, Stk26, Stn1, Syce2, Sycn, Synrg, Sytl5, Taf2, Tal2, Taok3, Tatdn1, Tbc1d12, Tbl3, Tbx15, Tcaf2, Tead4, Tfb1m, Tfec,
Tgm5, Thap7, Thg1l, Tm7sf2, Tm9sf2, Tmc2, Tmcc3, Tmem128, Tmem139, Tmem140, Tmem205, Tmem26, Tmem62, Tnn, Tnnt3, Tomm40l, Top3a, Topbp1, Tpk1, Trh, Trim54, Trmt6, Tsc22d2, Tusc2, Twf1,
Txlna, Uck2, Ugt1a1, Ulk4, Unc119b, Ush1c, Usp13, Usp15, Vcpip1, Vps4a, Wwc1, Xpo7, Yju2b, Zbtb38, Zc3hc1, Zdhhc16, Zfat, Zfc3h1, Zfp287, Zfp668, Zfp750, Zg16, Znhit1, Zscan10, Zxdc
